lissencephaly 6
Drosophila melanogaster, Alliance of Genome Resources disease annotations

A microlissencephaly characterized by severe microcephaly, developmental delay, lissencephaly, pachygyria, and hypoplasia of the corpus callosum that has material basis in homozygous or compound heterozygous mutation in the KATNB1 gene on chromosome 16q21.

Identifier: DOID:0112236
Synonyms: KATNB1-RELATED CONDITION; LIS6; lissencephaly 6 with microcephaly
Parent terms: is a autosomal recessive disease; is a microlissencephaly; is a microcephaly
Evidence codes: IEA electronic annotation

Associated genes (1):
- kat80 (katanin 80): implicated via orthology, IEA based on KATNB1 (Hsa)
